# negative regulation of receptor localization to synapse

Organism: Mus musculus
Source: Gene Ontology annotations
Aspect: biological process
Evidence codes: ISO sequence orthology

Any process that stops, prevents or reduces the frequency, rate or extent of receptor localization to synapse.

Genes annotated directly (1):
- Cnih2 (cornichon family AMPA receptor auxiliary protein 2): involved in, ISO

Identifier: GO:1902684
Synonyms: down regulation of receptor localisation to synapse; down regulation of receptor localization to synapse; down-regulation of receptor localisation to synapse; down-regulation of receptor localization to synapse; downregulation of receptor localisation to synapse; downregulation of receptor localization to synapse
Parent terms: is a negative regulation of biological process; is a regulation of receptor localization to synapse
Regulates: negatively regulates receptor localization to synapse
